Organism: Homo sapiens
Source: Harmonizome dataset CCLE Cell Line Gene CNV Profiles
Set type: cell line
Association: gene-cell line associations by copy number variation of gene across cell lines
Measurement: copy number variation by microarray

High copy number (744):
CRPPA, PRR34, PRR34-AS1, LINC00899, MIR3619, MIRLET7A3, MIRLET7BHG, ISX, B3GNT6, OMP, CAPN5, GDPD4, MYO7A, P2RY6, P2RY2, RELT, FAM168A, MIR4696, RNF169, POLD3, XRRA1, TPBGL, ARRB1, MIR326, NEU3,
SPCS2, LRRC32, GUCY2EP, DNAJB13, COA4, MRPL48, PAAF1, PLEKHB1, ACER3, TSKU, KCNE3, LIPT2, LOC283214, RAB6A, SERPINH1, GDPD5, CHRDL2, OR2AT4, SLCO2B1, EMSY, MOGAT2, MAP6, KLHL35, SNORD15B, SNORD15A,
RPS3, UCP2, WNT11, PAK1, ARHGEF17, FCHSD2, PGM2L1, THAP12, UCP3, MIR708, MIR5579, UVRAG, GOLGA6L6, DGAT2, PPME1, GOLGA8CP, CHEK2P2, C2CD3, GPC6, REREP3, OR4N4, OR4M2, OR4N3P, HERC2P3, P4HA3,
OR11H2, TENM4, FAM86C1P, DEFB108B, LOC646214, OR4K1, OR4K5, OR4M1, OR4Q3, OR4K2, OR4N2, CXADRP2, LARGE1, NARS2, LOC100133315, POTEG, KRTAP2-4, POTEM, CLNS1A, AQP11, GUSBP15, LOC727924, USP35, GAB2, AAMDC,
RSF1, OR1G1, RANGRF, SLC25A35, PTPRG, LINC00324, AURKB, NBEAP1, PFAS, CTC1, TBC1D32, THRSP, NDUFC2-KCTD14, NDUFC2, ALG8, KCTD14, KCTD21, INTS4, CNTROB, OR1A2, TRAPPC1, PLAC8, COPS4, OR1D5, MIR4314,
ALOX12B, ALOX15B, GUCY2D, HES7, VAMP2, PER1, ALOXE3, MIR1253, GTF2H2B, SMA4, SMN1, SMN2, SERF1B, SERF1A, ARHGEF15, TMEM107, MIR4521, BORCS6, COQ2, HPSE, GPAT3, KCNAB3, RNF222, RPL26, CHD3,
SCARNA21, LOC284023, KRABD2, LOC100128288, OR1D2, NAA38, CYB5D1, TMEM88, KDM6B, OR1A1, THAP9-AS1, SEC31A, OR1E2, OR3A1, OR3A2, OR3A3, SPATA22, ASPA, OR1E1, OR3A4P, SCD5, MIR575, SENP3-EIF4A1, EIF4A1, SNORA67,
SNORA48, SNORD10, LINC00575, CD68, MPDU1, SOX15, SENP3, KRTAP5-8, KRTAP5-7, TNFSF13, LIN54, THAP9, ATP1B2, DMP1, DSPP, HASPIN, MYH10, ITGAE, RAP1GAP2, PPP6R3, MIR139, NADSYN1, PDE2A, METRNL, PAFAH1B1,
CLUH, ENOPH1, HNRNPDL, MRPS18C, HELQ, ABRAXAS1, HNRNPD, WRAP53, NDEL1, RPL29P2, TMEM150C, QTGAL, OR1D4, MIR5705, TRPV3, SAT2, KRTAP5-10, KRTAP5-9, KRTAP5-11, DERL2, C1QBP, FXR2, TNFSF12, TNFSF12-TNFSF13, SHBG,
NLGN2, SPEM1, SPEM2, POLR2A, SLC35G6, CHRNB1, LOC339166, ZBTB4, IBSP, FGF11, TMEM102, C4orf36, METTL16, SGSM2, BMP3, PRKG2, CYB5D2, MNT, NKX6-1, MIR4451, PLSCR3, FLJ42102, DHCR7, ARAP1, TMEM256-PLSCR3,
TSR1, SNORD91A, SNORD91B, SRR, TMEM256, TAX1BP3, EMC6, P2RX5, P2RX5-TAX1BP3, TNK1, WSCD1, EFNB3, LOC100506746, SHPK, HSD17B13, LINC01088, ANKFY1, SLC2A4, ACAP1, EIF5A, NEURL4, GPS2, ATP2A3, LOC728392, MIS12,
RPAIN, YBX2, NUP88, WDR45B, TRPV1, FGF5, UBE2G1, SPARCL1, HSD17B11, NUDT9, NARF, CYBC1, P2RX1, FN3K, MIR4520-2, MIR4520-1, ALOX15P1, C17orf100, SLC13A5, ZZEF1, GAL, CDS1, FN3KRP, FBXO39, XAF1,
SORD, KLHL8, TXNDC17, DNAH2, MED31, CTNS, ZNF594, HSP90AB3P, SLC52A1, USP6, NLRP1, LOC100130950, SCIMP, MIR324, ACADVL, CLDN7, DVL2, PHF23, CTDNEP1, ELP5, GABARAP, ZNF232, RAB40B, ZFP3, FOXK2,
STARD10, ATG16L2, MIR4692, RFNG, PTPN13, NCBP3, MGC16275, RPL38, NAA11, GK2, TESMIN, KIAA0753, WDFY3-AS2, ABCG2, UBE3A, INPPL1, PHOX2A, FOLR2, ALOX12P2, PRDM8, TEKT1, CAMKK1, PKD2, LOC400620, TP53,
HEXD, LINC00989, INCA1, SPAG7, CAMTA2, ENO3, KIF1C, SPP1, UTS2R, DLG4, ASGR1, FOLR3, FOLR1, DHX33, SLC10A6, PIMREG, AIPL1, RAC3, DCXR, LRRC45, PITPNM3, CD300C, MYADML2, FASN, ASPSCR1,
STRA13, NOTUM, DUS1L, GPS1, CD300E, RABEP1, PAQR3, SNORD115-47, SNORD115-44, SNORD115-42, SNORD115-45, SNORD115-48, GPRC5C, KIF19, GPR142, BTBD17, DNAI2, CD300A, TTYH2, CD300LB, PYCR1, MAFG, SIRT7, MAFG-AS1, NPTX1,
CLPB, FDXR, NPB, PCYT2, HID1, OTOP2, OTOP3, SNORD115-40, SNORD115-41, DPH1, OVCA2, MIR132, MIR212, NRXN3, P4HB, ALYREF, ARHGDIA, SCARNA16, SNHG20, PCAT4, HIC1, SLC2A14, HERC5, PYURF, PIGY,
HERC6, PPM1K, CDR2L, ATP5PD, MRPL58, MIR4316, LOC100507351, RTN4RL1, MEPE, WDFY3, SLC16A11, CLEC10A, LOC284009, ARRB2, TRIM47, TRIM65, MRPL38, UNC13D, PSMB6, GLTPD2, WBP2, PLD2, MED11, TEX19, CD7,
SECTM1, JPT1, CHRNE, C17orf107, PFN1, SLC25A11, RNF167, GP1BA, MCRIP1, PPP1R27, GCGR, ANXA3, HERC2, MIR4715, TBX18, LAMTOR1, ANAPC15, CEP131, TEPSIN, NDUFAF8, SYNCRIP, SNORD115-1, SNX14, KCTD2, ENDOV,
MIR4730, CD300LD-AS1, CD300LD, ARMC7, NT5C, AFF1, FLJ45079, PELP1, MGAT5B, USH1G, GRIN2C, ANAPC11, NAT9, SLC38A12, PWAR4, SNORD115-35, SNORD115-30, SNORD115-37, SNORD115-39, SNORD115-22, SNORD115-34, SNORD115-24, SNORD115-20, SNORD115-26, SNORD115-25,
SNORD115-33, SNORD115-28, SNORD115-23, SNORD115-38, SNORD115-17, SNORD115-19, SNORD115-27, SNORD115-13, SNORD115-18, SNORD115-14, SNORD115-16, FBF1, SLC16A5, UBALD2, SPHK1, LINC01094, BAIAP2, RNASEK, ALOX12, RNASEK-C17orf49, BACC1, MIR497, BCL6B, LOC100506713, SLC16A13,
MIR195, MIR497HG, ASGR2, VMO1, ZMYND15, CXCL16, MINK1, SUMO2, MIR3186, LINC00469, SLC25A10, MRPL12, TMEM105, OGFOD3, LINC00482, MIR3165, LRTOMT, SNORD115-2, PWAR1, NUP85, SNHG14, TMEM95, KCTD11, NT5E, CFAP299,
LINC00929, SLC38A10, METTL23, MIR636, SRSF2, LOC100294362, RNF213, FAM13A-AS1, ATP10A, ZACN, EXOC7, FADS6, GABRA5, NHERF1, MIR3615, CD300LF, RAB37, SNORD115-31, SNORD115-32, SNORD115-21, SNORD115-15, CDK3, CHMP6, BAIAP2-DT, RNF157-AS1,
PRPSAP1, HERC3, NAP1L5, MIR338, MIR3065, MIR1250, MIR657, TM4SF5, BMP2K, FAM27C, GPRIN3, SGSH, SLC26A11, TIGD2, OCA2, QRICH2, ARL16, HGS, MIR4740, MIR3183, AANAT, PDE6G, CCDC137, TSPAN10, OXLD1,
TLCD2, MIR22, MIR22HG, TIMM22, SCARF1, SNORD116-5, SNORD116-7, SNORD116-2, SNORD116-8, RILP, PRPF8, SNORD116-6, MYO1C, MRPS7, MIF4GD, GGA3, LOC100287042, SNORD116-9, SNORD116-3, SNORD116-1, SNORD116-4, SNORD116-19, SNORD116-18, SNORD116-21, SNORD116-15,
SNORD116-12, SNORD116-11, SNORD116-27, SNORD116-25, SNORD116-13, SNORD116-14, SNORD116-10, SNORD116-16, SNORD116-17, SNORD116-23, SNORD116-24, SNORD116-26, SNORD116-20, SNORD116-29, SNORD116-28, SNORD116-22, PWARSN, PWAR5, SNORD108, SNORD64, SNORD107, BHLHA9, JMJD6, SOCS3, CANT1,
LGALS3BP, ENGASE, FOXJ1, SEC14L1, GALR2, SMG6, FAM13A, ANTXR2, TEN1, ACOX1, TEN1-CDK3, ACTG1, CPT1A, RNF157, FRAS1, SDK2, ST6GALNAC1, SNORD1B, SNORD1A, ST6GALNAC2, PRCD, CYGB, SNORD1C, SNHG16, UBE2O,
RNF121, IL18BP, NUMA1, SERPINF1, RASGEF1B, GABRB3, MIR4738, UNK, H3-3B, SERPINF2, WDR81, SLC43A2, CRK, MFSD11, SNURF, NPAP1, TRARG1, MXRA7, LOC100128714, TMC8, TMC6, TNRC6C, SYNGR2, TK1, AFMID,
IL40, BIRC5, TMEM235, EVPL, MRPL1, C1QTNF1-AS1, C1QTNF1, RHBDF2, SOWAHB, CCNI, SEPTIN11, ALOX15, LOC100129216, GALK1, SLC25A19, ERLN, SAP30BP, YWHAE, PWRN1, ITGB4, SRP68, CXCL13, TIMP2, CEP295NL, NPLOC4,
PGS1, CNOT6L, FSCN2, FAAP100, MIR4739, ABR, DOC2B, CCNG2, STBD1, CCDC57, EIF4A3, GAA, CARD14, MIR3678, SMYD4, SMIM5, RECQL5, MIR4450, SNORD115-3

Low copy number (196):
TAF4B TBCD ZNF750 FAM171B ATP8A2 CTAGE7P MIR4297 GLRX3 NSD1 BAZ2B UBE2D1 CD46 TUBGCP2 ZNF511 SPRN FUOM PRAP1 CALY ECHS1 MIR3944 SCART1 MIR378C BNIP3 LINC01164 PPP2R2D
EBF3 C10orf143 LINC02870 PWWP2B EGLN1 ITGAV SCN3A NKX6-2 LINC01168 ADAM8 TCHHL1 S100A10 RPTN S100A11 C2CD4D THEM4 THEM5 LOC100132111 LINGO4 OAZ3 CELF3 RIIAD1 FLG UGT2B28 GRTP1
NBAS LOC100505776 CCR1 DENND4B SLC27A3 GATAD2B CHTOP S100A16 S100A13 S100A1 S100A14 ILF2 S100A5 S100A3 S100A2 S100A6 NPR1 S100A4 SIGLEC12 LRRC27 ADGRA1 ZNF407 TCHH TUFT1 MRPL9
FLG2 SGCZ CRNN HRNR CRCT1 LCE5A CRPPA-AS1 LCE3A LCE2D SPRR2C SPRR2G SPRR2F LELP1 LORICRIN PRR9 PGLYRP3 PGLYRP4 S100A7P3 S100A7 S100A7A S100A8 S100A12 LCE4A LCE1F LCE2A
KPRP SPRR3 SPRR1A SPRR2D SPRR4 SPRR2E SPRR1B SPRR2A SPRR2B SMCP LCE6A IVL LCE1A LCE1B CCR5 CCR2 LRRC2 CCR3 CCRL2 LCE1C ZNG1A CNTNAP3 DPYSL4 TDRKH INCENP
SNX27 RTP3 FBXL17 SNAPIN KEAP1 KNDC1 MIR202 UTF1 VENTX PAOX LCE2B MGMT LCE3D RORC CERS6 FRG2B LCE3E LCE2C LTF KPLCE STK32C WASF1 SLIT1 NUTM2G SKAP1
MIR4787 C3orf18 HEMK1 CISH CHMP2B POU1F1 MIR4795 C3orf38 ZNF654 HTR1F SLC8A1-AS1 JAKMIP3 ADCY10 LOC729732 PPP2R2B MAPKAPK3 INPP5A CGGBP1 S100A9 VGLL3 CFAP46 TCERG1L SGK1 EXOC4 MIR5688
CACNA2D2 INTS3 TUBA3E NELL1 GNG7 CADM2-AS2 PALM2AKAP2 ZNF890P DOCK3 TSNARE1 CADPS MYO9A SLC14A2 MYC DAPK1 SHISA9 TAFA1 KDM6A ABCA13 NR3C2 ULK4

Gene list: TE15
Human esophageal squamous cell carcinoma cell line. (BRENDA Tissue and Enzyme Source Ontology, BTO_0004598)
